Organism: Homo sapiens
Source: Human Phenotype Ontology gene annotations

Genes with this phenotype in their diseases (2):
- BMPER (BMP binding endothelial regulator): diaphanospondylodysostosis (OMIM:608022)
- COL2A1 (collagen type II alpha 1 chain): Achondrogenesis type 2 (ORPHA:93296, frequent)

Phenotype: Unossified sacrum
Lack of ossification of the sacrum.
Identifier: HP:0030290
Synonyms: Absence of sacrum ossification
Parent terms: is a Abnormal ossification of the sacrum
